# CHIDAMIDE

Organism: Homo sapiens
Source: DGIdb

Targets (4):
- HDAC10 (histone deacetylase 10): TdgClinicalTrial
- HDAC2 (histone deacetylase 2): TdgClinicalTrial
- HDAC1 (histone deacetylase 1): TdgClinicalTrial
- HDAC3 (histone deacetylase 3): TdgClinicalTrial
